# Amplification of signal from unattached kinetochores via a MAD2 inhibitory signal

Organism: Homo sapiens
Source: miEAA, miRPathDB Reactome mature

microRNAs (17):
- hsa-miR-193b-3p
- hsa-miR-125a-5p
- hsa-miR-215-5p
- hsa-miR-6822-5p
- hsa-miR-216b-5p
- hsa-miR-423-3p
- hsa-miR-5003-5p
- hsa-miR-6750-5p
- hsa-miR-3977
- hsa-miR-6505-5p
- hsa-miR-885-5p
- hsa-miR-92a-3p
- hsa-miR-633
- hsa-miR-6507-3p
- hsa-miR-3613-3p
- hsa-miR-192-5p
- hsa-miR-16-5p
